Organism: Rattus norvegicus
Source: Rat Genome Database disease ontology annotations
Evidence codes: IEP expression pattern; ISO sequence orthology

Genes annotated directly (22):
- Nppb (natriuretic peptide B): ISO from CTD PMID:21216836
- Col1a1 (collagen type I alpha 1 chain): ISO from CTD PMID:21216836
- Gria3 (glutamate ionotropic receptor AMPA type subunit 3): ISO from ClinVar PMID:25741868
- Myh7 (myosin heavy chain 7): ISO from ClinVar PMID:25741868
- Mbl2 (mannose binding lectin 2): susceptibility, ISO PMID:18400978
- Sptbn1 (spectrin, beta, non-erythrocytic 1): ISO from ClinVar PMID:25741868
- Tgfb2 (transforming growth factor, beta 2): ISO from CTD PMID:21216836
- Fn1 (fibronectin 1): ISO from CTD PMID:21216836
- Fbn1 (fibrillin 1): ISO from ClinVar PMID:11826022
- Slc17a5 (solute carrier family 17 member 5): ISO from ClinVar
- Tgfb3 (transforming growth factor, beta 3): ISO from ClinVar PMID:25741868
- Ctnnb1 (catenin beta 1): ISO from ClinVar PMID:23033978
- Nppa (natriuretic peptide A): ISO from CTD PMID:21216836
- Lox (lysyl oxidase): ISO from CTD PMID:21216836
- Tgfb1 (transforming growth factor, beta 1): ISO from CTD PMID:21216836
- Timp1 (TIMP metallopeptidase inhibitor 1): ISO from CTD PMID:21216836
- Fstl1 (follistatin-like 1): ISO from CTD PMID:21216836
- Ccn2 (cellular communication network factor 2): IEP PMID:19112094; ISO from CTD PMID:21216836
- Col3a1 (collagen type III alpha 1 chain): ISO from CTD PMID:21216836
- Asxl3 (ASXL transcriptional regulator 3): ISO from ClinVar PMID:25741868
- Lztr1 (leucine zipper like post translational regulator 1): ISO from ClinVar PMID:25741868
- Tgfbr1 (transforming growth factor, beta receptor 1): ISO from ClinVar PMID:16596670

Disease: aortic valve insufficiency
An aortic valve disease that is characterized by leaking of the aortic valve of the heart causes blood to flow in the reverse direction during ventricular diastole, from the aorta into the left ventricle.
Identifier: DOID:57
Synonyms: aortic incompetence; aortic insufficiency; Aortic Regurgitation; Aortic Valve Incompetence; aortic valve regurgitation; Corrigan's disease
Parent terms: is a aortic valve disease
